# cutamesine

Organism: Homo sapiens
Source: Probes & Drugs

Targets (5):
- EBP (EBP cholestenol delta-isomerase): biochemical pActivity 8.76
- SIGMAR1 (sigma receptor chaperone 1): agonist; biochemical pActivity 8.34; cellular pActivity 8.5
- SLC18A3 (solute carrier family 18 member A3): biochemical pActivity 7.3; cellular pActivity 6.31
- SLC6A4 (solute carrier family 6 member 4): biochemical pActivity 6.12
- TMEM97 (transmembrane protein 97): biochemical pActivity 7.12
